BL533 (CCAR1)
Homo sapiens, Harmonizome dataset NURSA Protein Complexes

Set type: protein complex
Association: protein-protein complex associations by identification of protein in complex recovered using IP-MS
Measurement: protein complex by immuno-precipitation followed by mass spectrometry

Genes (283):
H1-1, RFX5, MTREX, RPL31, TPR, SPTAN1, TBL3, CBX3, PRC1, KCTD20, RAD50, DDX17, DDX21, SYCP1, LPIN3, HSPA2, MDC1, ZW10, DIDO1, RFC3, UBA1, SF3B3, SRP14, DSP, RPL7A,
NOP9, SERBP1, CDC27, HNRNPAB, MYBBP1A, ERCC3, TBC1D9, SEPTIN9, RPL14, TOP2A, MTA2, SNRPD2, CACNA1F, RPL22, RPL19, PCBP1, RPL29, TRIM28, FIP1L1, HSPA6, ACTC1, HEATR1, HNRNPR, DHX15, PHF8,
RPS13, HLTF, C4B, RPS16, HSP90AB1, WTAP, PARP1, EXOSC2, EXOSC9, HSPA9, HDAC1, PAXIP1, CLTC, HSP90B1, TARDBP, PFKP, DCD, HDAC2, ETV6, TUBA1C, TUBB6, PPP2CA, KIF2C, PRKDC, KPNB1,
RIF1, CCT4, EXOSC8, GTF2H4, PRPF40A, POLR1A, RPL13, ILF3, NOP10, SNRPD1, RBM39, HSPA8, USP39, TUBB, TUBGCP4, H1-3, ACTB, TSR1, DDB1, MAGED2, RPS19, HNRNPK, SPATA31H1, RFC1, S100A7,
DDX50, RPS6, TUFM, PWP2, RPLP1, NUMA1, SEPTIN2, TMPO, RFC4, FLNB, PCNA, RPS3, PPIB, EFTUD2, CBX4, PHC2, PRPF19, HNRNPU, SNRNP200, SYNCRIP, CPS1, COPZ1, PLOD1, DDX23, RPL35,
HNRNPM, POLR2H, RBM14, TOP2B, THOC3, IARS1, RUVBL2, NHP2, RACGAP1, NAT10, VIRMA, EXOSC6, KPNA2, RINT1, SMC3, VIM, KIF15, NUCLEOLIN, HSP90AA1, SNRPD3, PUM1, U2AF2, SFPQ, WDR36, TRA2B,
ELOB, HCFC1, DCTN1, TUBGCP2, RPL8, TRIP12, EIF5B, ABCF1, HNRNPA0, NPM1, EBNA1BP2, ECT2, DDX46, ELOC, WDR3, ALYREF, PCBP2, RPLP2, DDX52, RPLP0, PCMT1, CKAP5, EEF1A2, GTF2I, ELOA,
KIF20A, CPSF6, FLNA, RPS27A, CNOT1, TUBB4B, RPL6, EIF2S1, ARID2, GAPDH, RPL21, POLR1G, NOP56, H2BC10, EEF1B2P3, SMARCC2, HSPD1, CLASP2, ISOC1, RPL11, GATAD2A, RPS8, PRPF8, KIF23, DSG1,
NUP153, ACTN4, TOP1MT, HNRNPC, DDX24, DDX5, RPS3A, MED30, TCOF1, PPP1CC, GTF2H1, RPL7, LYZ, DHX9, TP53BP1, GTPBP2, MYBL1, CCAR1, PHC3, ALDOA, RPS4X, POLR1B, NONO, ENO1, USO1,
MKI67, GPATCH4, RPS14, RBM25, HNRNPA1, TUBB2A, RPL24, CDC5L, C19orf25, TUBA1B, SPTBN1, PPIA, HSPA1B, PRPF3, DKC1, MRE11, WIPI2, TBL1XR1, CLASP1, IFI16, FOLR1, PUF60, TUBGCP3, NOLC1, HSPA5,
CSTA, ACTG1, S100A9, AHNAK, H2AC8, EXOSC10, CEP97, RBM15, KNOP1, HNRNPA2B1, GTF3C3, RFC2, RPS15, NEDD1, MVP, ZC3H13, SRRM2, SF3B2, TOP1, MATR3, TUBG2, RING1, EEF1D, CCN2, HNRNPD,
NOP58, DYNC1H1, TKT, TUBA3E, HSPB1, CHD4, LMNA, GTF2H2B
